# Amantadine

Organism: Homo sapiens
Source: Harmonizome dataset HMDB Metabolites of Enzymes
Set type: metabolite
Association: protein-metabolite associations by manual literature curation
Measurement: association by literature curation

A member of the class of adamantanes that is used as an antiviral and antiparkinson drug. (Chemical Entities of Biological Interest Ontology, CHEBI_2618)

Genes (7):
MAOB, SLC22A2, SLC22A1, DRD2, DDC, ABCB1, GRIN3A

Link: http://www.hmdb.ca/metabolites/HMDB15051
